Organism: Homo sapiens
Source: Gene Ontology annotations
Aspect: biological process
Evidence codes: IBA biological aspect of ancestor; IDA direct assay; IEA electronic annotation; ISS sequence or structural similarity

Genes annotated directly (9):
- BLTP1: involved in, ISS
- BLTP3B: involved in, IDA PMID:35499567
- CERT1 (ceramide transporter 1): involved in, IBA; IEA
- ESYT1 (extended synaptotagmin 1): involved in, IDA PMID:30093493
- GLTP (glycolipid transfer protein): involved in, IDA PMID:15329726; IDA (has input glycolipid) PMID:15901739; IEA; IBA
- TTPA (alpha tocopherol transfer protein): involved in, ISS; IEA
- VPS13A (vacuolar protein sorting 13 homolog A): involved in, IBA
- VPS13C (vacuolar protein sorting 13 homolog C): involved in, IBA
- VPS13D (vacuolar protein sorting 13 homolog D): involved in, IBA

Genes annotated directly: involved in, IEA; IBA (4):
- CPTP (ceramide-1-phosphate transfer protein)
- GLTPD2 (glycolipid transfer protein domain containing 2)
- PLEKHA8 (pleckstrin homology domain containing A8)
- PLEKHA8P1 (pleckstrin homology domain containing A8 pseudogene 1)

Genes annotated directly: involved in, IEA (30):
ATG2A ATG2B C2CD2L CIDEA CIDEB CIDEC FABP1 HILPDA HSD17B13 MTTP OSBP OSBPL10 OSBPL11 OSBPL2 OSBPL3 OSBPL9 PDZD8 PHETA1 PHETA2 PITPNA PITPNB PITPNC1 PITPNM1 PITPNM2 PITPNM3
PLEKHA3 PLEKHJ1 PLTP SCP2 TIPE3

Complexes and other annotated entities (1):
OSBPL9

Further genes annotated to more specific terms (8):
OSBPL5, OSBPL8, VAT1, TRIAP1, OSBPL6, PRELID3B, NME4, STARD7

GO term: intermembrane lipid transfer
The transport of lipids between membranes in which a lipid molecule is transported through an aqueous phase from the outer leaflet of a donor membrane to the outer leaflet of an acceptor membrane. This process does not require metabolic energy and can be either spontaneous or mediated by lipid transfer proteins (LTPs).
Identifier: GO:0120009
Parent terms: is a lipid transport; is a membrane organization
Child terms with annotated genes: intermembrane phospholipid transfer (8); intermembrane sphingolipid transfer (1)
